# cellular response to misfolded protein

Organism: Arabidopsis thaliana
Source: Gene Ontology annotations
Aspect: biological process
Evidence codes: IBA biological aspect of ancestor; IDA direct assay

Any process that results in a change in state or activity of a cell (in terms of movement, secretion, enzyme production, gene expression, etc.) as a result of a misfolded protein stimulus.

Genes annotated directly (1):
- AT1G26800 (RING/U-box superfamily protein): acts upstream of or within, IDA PMID:29087340

Genes annotated directly: involved in, IBA (4):
- AT3G57340 (DnaJ heat shock amino-terminal domain protein (DUF1977))
- AT5G05750 (DNAJ heat shock N-terminal domain-containing protein)
- AT5G49060 (DnaJ heat shock amino-terminal domain protein (DUF1977))
- CHIP (carboxyl terminus of HSC70-interacting protein)

Further genes annotated to more specific terms (1):
BAG1

Identifier: GO:0071218
Parent terms: is a cellular response to topologically incorrect protein; is a response to misfolded protein
Child terms with annotated genes: cytoplasm protein quality control by the ubiquitin-proteasome system (2)
